Organism: Homo sapiens
Source: Harmonizome dataset GAD Gene-Disease Associations
Set type: disease
Association: gene-disease associations curated from genetic association studies
Measurement: genetic association by data aggregation from genome-wide association and other genetic association studies

Genes (15):
KIR2DL1, KIR2DL2, KIR2DL3, KIR2DL4, KIR2DL5A, KIR2DS1, KIR2DS2, KIR2DS3, KIR2DS4, KIR2DS5, KIR3DL1, KIR3DL2, KIR3DL3, KIR3DS1, TCN2

Gene list: spontaneous abortion
A pregnancy that ends at a stage in which the fetus is incapable of surviving on its own, defined as the spontaneous loss of a fetus before the 20th week of pregnancy. (Human Phenotype Ontology, HP_0005268)
